Organism: Arabidopsis thaliana
Source: Gene Ontology annotations
Aspect: biological process
Evidence codes: IEP expression pattern; IMP mutant phenotype

Genes annotated directly (2):
- AT4G20310 (Peptidase M50 family protein): involved in, IMP PMID:20876872
- UGT74E2 (Uridine diphosphate glycosyltransferase 74E2): acts upstream of or within, IEP PMID:20798329

GO term: cellular hyperosmotic salinity response
Any process that results in a change in state or activity of a cell (in terms of movement, secretion, enzyme production, gene expression, etc.) as a result of detection of, or exposure to, an increase in the concentration of salt (particularly but not exclusively sodium and chloride ions) in the environment.
Identifier: GO:0071475
Synonyms: cellular response to hyperosmotic salt stress
Parent terms: is a hyperosmotic salinity response; is a cellular response to salt stress; is a cellular hyperosmotic response
